Organism: Dictyostelium discoideum
Source: Gene Ontology annotations
Aspect: molecular function
Evidence codes: IBA biological aspect of ancestor; IEA electronic annotation; ISS sequence or structural similarity

Genes annotated directly (2):
- mccB (3-methylcrotonyl-CoA:carbon dioxide ligase beta subunit): contributes to, IBA | enables, IEA
- mccA (3-methylcrotonyl-CoA:carbon dioxide ligase alpha subunit): contributes to, IBA | enables, IEA; ISS

GO term: methylcrotonoyl-CoA carboxylase activity
Catalysis of the reaction: 3-methylbut-2-enoyl-CoA + ATP + bicarbonate = trans-3-methylglutaconyl-CoA + ADP + 2 H+ + phosphate.
Identifier: GO:0004485
Synonyms: MCCC activity
Parent terms: is a CoA carboxylase activity
